# Alagille syndrome due to a JAG1 point mutation

Organism: Homo sapiens
Source: GenCC gene-disease validity submissions

Genes (1):
- JAG1 (jagged canonical Notch ligand 1): definitive (autosomal dominant, Ambry Genetics); definitive (autosomal dominant, ClinGen) PMID:9207787 PMID:12022040; strong (autosomal dominant, Labcorp Genetics (formerly Invitae)) PMID:11180599 PMID:16575836; definitive (autosomal dominant, G2P) PMID:35761784; 2 more

Identifier: MONDO:0016862
